endoplasmic reticulum signal sequence receptor activity
Arabidopsis thaliana, Gene Ontology annotations

Binding to an endoplasmic reticulum signal peptide, a short stretch of amino acids found in a protein that acts as a signal to localize the protein to the endoplasmic reticulum.

Identifier: GO:0030942
Synonyms: ER signal peptide binding
Parent terms: is a signal sequence receptor activity
Aspect: molecular function
Evidence codes: IBA biological aspect of ancestor; IEA electronic annotation

Genes annotated directly (5):
- AT1G48900 (Signal recognition particle, SRP54 subunit protein): enables, IBA
- AT2G43640 (Signal recognition particle, SRP9/SRP14 subunit): enables, IEA
- AT5G49500 (Signal recognition particle, SRP54 subunit protein): enables, IBA
- AT5G61970 (signal recognition particle-related / SRP-like protein): enables, IEA
- ATHSRP54A (signal recognition particle 54 kDa subunit): enables, IBA
